Organism: Bos taurus
Source: Gene Ontology annotations
Aspect: biological process
Evidence codes: IEA electronic annotation

Genes annotated directly (1):
- STOX1 (storkhead box 1): involved in, IEA

GO term: cellular response to nitrosative stress
Any process that results in a change in state or activity of a cell (in terms of movement, secretion, enzyme production, gene expression, etc.) as a result of a nitrosative stress stimulus. Nitrosative stress is a state often resulting from exposure to high levels of nitric oxide (NO) or the highly reactive oxidant peroxynitrite, which is produced following interaction of NO with superoxide anions.
Identifier: GO:0071500
Parent terms: is a response to nitrosative stress; is a cellular response to chemical stress
